spinal column
Homo sapiens, TISSUES (Jensen lab), knowledge channel; confidence from 1 to 5

The series of articulated vertebrae, separated by intervertebral disks and held together by muscles and tendons, that extends from the cranium to the coccyx or the end of the tail, encasing the spinal cord and forming the supporting axis of the body; the spine.

Identifier: BTO:0000818
Parent terms: part of skeletal system
Child terms with annotated genes: subarachnoid space (46)
Aspect: BrendaTissueOBO

Genes annotated directly: confidence 4, UniProtKB-RC (46):
A1BG, AFM, AHSG, APLP1, APOC3, APOD, APOE, APOH, APP, BCAN, C4A, CD14, CFH, CFI, CHGA, CLU, CP, CST3, CX3CL1, DAG1, DKK3, F2, HP, HPX, IGF2,
IGFBP2, IGFBP3, IGFBP6, IGFBP7, KNG1, LRG1, OGN, ORM1, ORM2, PCSK1N, PTGDS, SERPINA1, SERPINA7, SERPINC1, SERPINF1, SERPING1, SEZ6L2, SPARCL1, TF, TNR, TTR
